# DG(24:0/0:0/22:6n3)

Organism: Homo sapiens
Source: Harmonizome dataset HMDB Metabolites of Enzymes
Set type: metabolite
Association: protein-metabolite associations by manual literature curation
Measurement: association by literature curation

Genes (108):
- DGKD (diacylglycerol kinase delta)
- PRKD1 (protein kinase D1)
- PLPP2 (phospholipid phosphatase 2)
- TRPC6 (transient receptor potential cation channel subfamily C member 6)
- PRKCE (protein kinase C epsilon)
- PRKCB (protein kinase C beta)
- RASSF1 (Ras association domain family member 1)
- PLCZ1 (phospholipase C zeta 1)
- PLPP3 (phospholipid phosphatase 3)
- DAGLA (diacylglycerol lipase alpha)
- CDC42BPB (CDC42 binding protein kinase beta)
- DGKE (diacylglycerol kinase epsilon)
- DGKI (diacylglycerol kinase iota)
- DGAT2L6 (diacylglycerol O-acyltransferase 2 like 6)
- RASGRP1 (RAS guanyl releasing protein 1)
- PRKCD (protein kinase C delta)
- VAV3 (vav guanine nucleotide exchange factor 3)
- PRKD3 (protein kinase D3)
- MOGAT2 (monoacylglycerol O-acyltransferase 2)
- PLPP1 (phospholipid phosphatase 1)
- AGK (acylglycerol kinase)
- PNPLA3 (patatin like domain 3, 1-acylglycerol-3-phosphate O-acyltransferase)
- CEL (carboxyl ester lipase)
- UNC13C (unc-13 homolog C)
- TNS2 (tensin 2)
- LIPF (lipase F, gastric type)
- PLCE1 (phospholipase C epsilon 1)
- CDC42BPG (CDC42 binding protein kinase gamma)
- PLCG1 (phospholipase C gamma 1)
- LPL (lipoprotein lipase)
- TRPC3 (transient receptor potential cation channel subfamily C member 3)
- GAL3ST1 (galactose-3-O-sulfotransferase 1)
- ARHGAP45 (Rho GTPase activating protein 45)
- PITPNM1 (phosphatidylinositol transfer protein membrane associated 1)
- PLCB1 (phospholipase C beta 1)
- PRKCG (protein kinase C gamma)
- PCYT1A (phosphate cytidylyltransferase 1A, choline)
- PLCH2 (phospholipase C eta 2)
- ARHGAP29 (Rho GTPase activating protein 29)
- PNLIPRP1 (pancreatic lipase related protein 1)
- DGKB (diacylglycerol kinase beta)
- PLEKHM1 (pleckstrin homology and RUN domain containing M1)
- AWAT2 (acyl-CoA wax alcohol acyltransferase 2)
- PNLIPRP2 (pancreatic lipase related protein 2 (gene/pseudogene))
- DGKH (diacylglycerol kinase eta)
- PGS1 (phosphatidylglycerophosphate synthase 1)
- PLEKHM3 (pleckstrin homology domain containing M3)
- CHPT1 (choline phosphotransferase 1)
- ROCK1 (Rho associated coiled-coil containing protein kinase 1)
- PRKCH (protein kinase C eta)
- DEF8 (differentially expressed in FDCP 8 homolog)
- PLCB2 (phospholipase C beta 2)
- BRAF (B-Raf proto-oncogene, serine/threonine kinase)
- CDS2 (CDP-diacylglycerol synthase 2)
- DGKQ (diacylglycerol kinase theta)
- PLCD3 (phospholipase C delta 3)
- DGAT2 (diacylglycerol O-acyltransferase 2)
- CDIPT (CDP-diacylglycerol--inositol 3-phosphatidyltransferase)
- PNLIP (pancreatic lipase)
- UNC13B (unc-13 homolog B)
- LIPE (lipase E, hormone sensitive type)
- RASGRP2 (RAS guanyl releasing protein 2)
- GMIP (GEM interacting protein)
- PNPLA4 (patatin like domain 4, phospholipase and triacylglycerol lipase)
- RASGRP4 (RAS guanyl releasing protein 4)
- MOGAT1 (monoacylglycerol O-acyltransferase 1)
- ARHGEF2 (Rho/Rac guanine nucleotide exchange factor 2)
- PRKD2 (protein kinase D2)
- AWAT1 (acyl-CoA wax alcohol acyltransferase 1)
- DGKK (diacylglycerol kinase kappa)
- ARHGEF28 (Rho guanine nucleotide exchange factor 28)
- STAC3 (SH3 and cysteine rich domain 3)
- PRKCA (protein kinase C alpha)
- DGKG (diacylglycerol kinase gamma)
- KSR1 (kinase suppressor of ras 1)
- CIT (citron rho-interacting serine/threonine kinase)
- PNPLA2 (patatin like domain 2, triacylglycerol lipase)
- PRKCZ (protein kinase C zeta)
- PRKCQ (protein kinase C theta)
- DGKA (diacylglycerol kinase alpha)
- TRPC7 (transient receptor potential cation channel subfamily C member 7)
- KSR2 (kinase suppressor of ras 2)
- PLCB3 (phospholipase C beta 3)
- PLCG2 (phospholipase C gamma 2)
- PLCD1 (phospholipase C delta 1)
- PNLIPRP3 (pancreatic lipase related protein 3)
- PLCH1 (phospholipase C eta 1)
- ARAF (A-Raf proto-oncogene, serine/threonine kinase)
- PLCB4 (phospholipase C beta 4)
- LIPG (lipase G, endothelial type)
- RAF1 (Raf-1 proto-oncogene, serine/threonine kinase)
- MOGAT3 (monoacylglycerol O-acyltransferase 3)
- SGMS1 (sphingomyelin synthase 1)
- DGAT1 (diacylglycerol O-acyltransferase 1)
- SLC27A1 (solute carrier family 27 member 1)
- UNC13A (unc-13 homolog A)
- ROCK2 (Rho associated coiled-coil containing protein kinase 2)
- VAV2 (vav guanine nucleotide exchange factor 2)
- PRKCI (protein kinase C iota)
- MYO9B (myosin IXB)
- PLCD4 (phospholipase C delta 4)
- LIPC (lipase C, hepatic type)
- CDS1 (CDP-diacylglycerol synthase 1)
- RAPGEF2 (Rap guanine nucleotide exchange factor 2)
- CDC42BPA (CDC42 binding protein kinase alpha)
- AKAP13 (A-kinase anchoring protein 13)
- DAGLB (diacylglycerol lipase beta)
- SGMS2 (sphingomyelin synthase 2)

Link: http://www.hmdb.ca/metabolites/HMDB56133
